HOXB3 (homeobox B3)
Homo sapiens, ChEA3 tissue library, innate immunity

Content: genes co-expressed with the factor in samples of this tissue

Co-expressed genes (300):
HOXB4 CDH17 RP11-426L16.10 RPS24P17 SLC15A4 IRF8 C12orf75 PPM1J RP11-466C23.5 ARHGAP42 SLC7A6 GLT1D1 PIP5K1A ZNF705EP NUP205 LTK FAAHP1 CYB5B TDRD1 RP11-551L14.8 SLC12A3 SEPTIN6 DNAJC12 AC005682.6 ASAH2
RP11-325P15.1 GTF2IP23 PRAC2 SIGLEC29P CCDC68 SMARCD1 SIGLEC28P SEL1L3 IFITM5 ONECUT2 XXBAC-B562F10.11 SLC9C2 C5orf34 MPHOSPH9 LCT ASPM SF3B3 TRDC RP11-22B23.2 PBK RPL6 NUP160 OR10AE1P TRDJ3 BNIP3P11
ASCL4 FCHSD2 NKD2 LRIT3 PDZK1P1 GINS1 KCNK1 PPY RP11-415I12.2 KARS1 RP11-627K11.3 OFD1 SHCBP1 TOP2A USP10 NRDC RP11-294C11.10 NUP210 DOCK9 HSPE1P11 SLFN13 RPL12P10 BSPRY CARD11 SFMBT2
ERLEC1P1 FLT3 OR11J5P ZSCAN9 C11orf16 BNIP3P10 MNX1 YWHAEP3 RP11-613H2.1 TCL1A TCL1B CTD-2272D18.2 AF121897.4 KRT18P40 LL22NC03-84E4.13 MS4A8 RARRES2P10 OR1N2 COX5BP8 NUP153 AC006499.3 CEP55 RP11-169K19.1 AC125238.3 RP11-810H18.1
RP11-98H4.4 AC007327.6 RP11-928F19.3 ZNF652P1 CHAT KCNJ18 RP5-827A12.2 RANP8 RP11-120I21.3 AC018442.1 UBE2V2P2 ART2P TAS2R40 SUB1 CARD18 RP11-813P10.1 RP11-556O9.4 CT476828.11 CT476828.22 TRGV4 RP11-90P5.1 ERVV-2 NUF2 TRBV8-2 DNAJC19P4
RPS21P1 RP11-32P22.1 KPNA2 RP11-326C3.4 STX8P1 GAS2 CPNE3 CIP2A PPP1R12BP1 SRP68P2 THEMIS3P EEF1A1 ERICH5 RP11-599J14.2 NLRP6 RP11-471L13.3 RBP5 RPL12P11 ZNF676 RPL13P4 TRDJ2 TARBP1 ATAD2 STIL TIMELESS
WDR64 CSE1L BRI3BP RGS7 RP11-57C19.6 TAS2R31 SNX18P7 KIF2C PTTG2 RPS6KB1 KIF14 CDCA2 BUB1 RP11-324J13.3 RIMKLBP2 KNTC1 FAM81A SART3 TRDJ4 CTC-329H14.1 RP11-454L9.2 BAIAP2L1 IDH3A TMPO RP11-798K23.5
RP11-819M15.1 HOXB7 POLB TBX20 LAMTOR5P1 RBBP7 AMBN TXNDC5 RP11-540B6.3 KIF11 CCT2 CD2AP RP11-703I16.3 CHAF1A CENPVL1 RP11-141O19.1 RP11-258C19.4 TRGJP1 WNT10B NCAPG2 CENPF UTP20 LBR PABIR2 MRPS31P4
MYBL2 RUMY2 PLAC8 FHIP1A ADAMTS18 RP1-228P16.7 PKN3 HEATR1 AURKA PLEKHH1 CCDC50 CTD-2345M20.2 RP1-149A16.16 CYCSP42 VN1R42P BCL7A XCR1 RP11-520B13.8 RPS6KA4 AC093616.4 DUSP5P1 DCK RFWD3 BORA DLX1
TTK ADAR OTULIN PDLIM1 AC006130.4 RAVER2 PARPBP KRT8P44 PRC1 ZBTB33 GRAMD1B NFATC2IP SMC6 RUMY3 DSG2 KRT8P26 L3MBTL3 DLGAP5 RPL7 ILF2 RP13-638C3.6 NEK2 KNL1 PRR11 BTF3P13
KIF20B PGGHG IL18R1 ZNF107 GUCA1B RUBCNL TCF4 RP11-551L14.7 NUTM2HP BRIX1 CBFA2T3 NCAPG RUNX2 TRUB1 CTB-31N19.2 NCAPD2 TPX2 ZBED1P1 XRCC5 DNM1L LIMD1 GEMIN5 IKZF1 HMMR SPDL1
NIBAN3 ITGA4 CHD1L BTNL2 ZDHHC17 MYBPC2 RP11-38J22.2 HSP90AB1 WDR75 CDC25A NUP155 HOXB2 FAM217A BTAF1 XRN2 ORC1 CTD-2244C20.1 TTC21B MBL1P ZGRF1 SIGLEC6 MAP2K1P1 KCNMB2 RAP1GAP2 RUMY4
